Organism: Homo sapiens
Source: miEAA, MNDR precursor

microRNAs (4):
hsa-mir-221, hsa-mir-23a, hsa-mir-195, hsa-mir-186

microRNA set: Colon carcinoma
